# HOXA7 (homeobox A7)

Organism: Homo sapiens
Source: ChEA3 tissue library, hematopoietic
Content: genes co-expressed with the factor in samples of this tissue

Co-expressed genes (300):
MARK2P5, RSU1P3, KRTAP29-1, SOCS5P2, OR7E87P, RP11-312P21.2, TRBV10-2, RP11-291C6.1, AADACL2, AC132008.1, CIMAP1C, IGSF10, HNRNPA1P61, ATP5MKP1, RBM46, CABCOCO1, RRP8, LRIT3, RP11-407N17.3, PANX1, PLA2G4A, HOXA10, HSPE1P25, KCTD9P1, STRADA,
GEMIN8, GSTA3, UBE2CP2, RAC1P7, TUBAP4, RP11-1174L13.2, RP11-356O24.1, HOXA5, SMR3B, HOXA9, RP3-522J7.5, RPL30, FAM90A2P, TMPRSS11D, TXNRD3, RP11-584P21.4, RPL31P53, TBC1D26, NEK9, OR2G6, HOXB4, HOXB3, VPS45, UCK2, AC018735.1,
ITGAD, POLR3F, PFN1P12, RP11-30K9.1, BET1L, RPL6P12, HOXA6, MRPL16, PSEN2, RP11-640N20.6, TRBV5-8, RP11-392P7.1, RWDD4P1, DYNC1I1, SYT10, RPL3, PRDM16, PLP1, RAB3A, DACH1, RP11-449H3.1, RPS18, EIF2S3, SIRT1, RPL15,
TMEM208, RP11-476C8.2, JAK3, FAM30C, CTD-3233P19.8, SFR1P1, C16orf46, NXF4, MECOM, RPL30P1, TRBV27, RPL21P65, LRRC75A, DEFB122, ZMYND12, METAP1D, HOXB6, MAGED2, BZW1, RPL38P3, LL0XNC01-116E7.1, RP11-448G4.2, HMGN2P10, TSPAN16, SH3BGRL3,
CYP7B1, CLIC6, MRPS10P2, CYCSP23, AP000275.64, MT-ND4, RNFT1, RP11-443P15.2, IFT46, HSP90AB1, CMAHP, CTC-448F2.6, SOX10, MIOS, RPL34, CH17-262O2.1, TMPOP2, HOXA3, DEPDC5, FREM1, AC104651.3, ABHD4, HOXA2, RPS3, RPL7,
PTPRH, TCEAL4, POU5F1P6, C1GALT1P2, KCTD9P4, RP11-397P13.7, RP11-82O2.2, CRIPTOP7, NUFIP1P1, RP11-223J6.1, RP11-697E2.12, ADCK1, RP3-393E18.3, CLNS1A, DCTPP1, CCDC102A, CASP9, RP11-745A24.1, RPLP0, RRAGB, RP11-388G3.1, CRBN, EEF1A1, MTCO1P17, MRPS21,
RP11-778D9.9, PRPS1L1, XPNPEP2, TSC22D1, HOXA4, CUEDC2, ARHGDIB, LAMTOR2, LDHB, RP11-101B14.4, HNRNPA1P56, ZNF254, ANGPT1, CLASP2, PDK2, RP4-612C19.2, TAGLN2, AC093616.4, RPL29, HSPE1P27, PFDN1, BABAM2, CTD-3105H18.5, COPS7A, NBPF13P,
PDCL3P4, BEX2, AP000797.2, FAM30B, TEX46, THBS3, RPL23AP16, ADAM28, LDHD, IFITM3, SF3A3P2, RPL9P8, RP11-108B14.4, RP11-438N5.4, ACD, RP4-798A17.5, EIF4A2P2, RPS6, RPS12P27, AC026954.6, CH17-13I23.2, MATN1, HMGN2P35, PDE4DIPP1, RP11-242D8.3,
STING1, CHMP1B, CTC-329H14.1, TMEM220, VWA1, HINT1, RPS3AP4, BEX3, CPNE9, BANF1P4, HES1, SERPING1, HOXB5, HOXB2, EIF3E, TMEM14A, VPS37C, RP11-686G8.1, TPK1, TRBJ2-2P, ADPRH, ATP5MC2, FXYD5, FLVCR2, EEF1B2P4,
CYCSP5, ASB9, CLIC4P1, RPL23AP36, RP11-742D12.1, CAT, NOB1, CNTF, KB-1589B1.4, NAXE, RPL5, MRPS18C, RPL41, ZMAT1, USP9YP5, SLC35G2, DOCK1, RPS13, RP3-337H4.6, DGKZP1, SUMO2P13, KB-1410C5.4, GARIN5A, ERMP1, AC006130.4,
DCSTAMP, CEP70, CNOT7P1, MYPOP, RP11-467H10.1, RP11-90O23.1, CSMD3, RPL18A, RPL23, COMMD6, SMIM24, H2AC9P, LCLAT1, TMEM87B, MICU3, RAD17P1, GOLGA6L3P, TGS1, ZC4H2, TMEM60, FTH1P25, GCSAML, ACTG1P1, RP11-666O2.5, KCNIP3,
G6PC3, EEF1B2, ZNF454, ARL6IP5, LYRM4, KCNIP1, TPI1, RACK1, RP11-377D9.1, RP5-1061H20.3, SPINK2, RPL15P18, KDM5B, BCLAF1P2, NREP, RPS7P15, GPR142, AC055876.1, RP11-356M20.1, RPS14, OCIAD2, HMGN2P20, SLC5A1, TP53, PPP1CB
